Organism: Mus musculus
Source: CellMarker 2.0
Tissue: Brain
Condition: normal

Marker genes (1):
- Bcl11b (B cell leukemia/lymphoma 11B): reported as Ctip2; experiment (PMID 33338423)

Cell type: Subcortically projecting neuron, Brain
Papers: Differential encoding in prefrontal cortex projection neuron classes across cognitive tasks. Cell 2020 (PMID 33338423)
